meninges (part 1 of 4)
Mus musculus, Alliance of Genome Resources curated wild-type expression

Identifier: EMAPA:32660
Parent terms: part of central nervous system
Child terms with annotated genes: spinal cord meninges (141); brain meninges (305); dura mater (31); leptomeninges (74)
Aspect: anatomical structure

Genes expressed here (2076):
- Maoa: (TS22, RNA in situ) PMID:14681479; (TS28, RNA in situ) PMID:16602821
- Gng5: (TS22, RNA in situ) PMID:34321999
- Reln: (TS28, RNA in situ) PMID:16602821
- Rundc1: (TS28, RNA in situ) PMID:16602821
- Idh3a: (TS22, RNA in situ) PMID:14681479
- Ciita: (TS28, RNA in situ) PMID:16602821
- Ppt1: (TS22, RNA in situ) PMID:14681479
- Mapk10: (TS28, RNA in situ) PMID:16602821
- Slc4a10: (TS22, RNA in situ) PMID:14681479
- Scpep1 (serine carboxypeptidase 1): (TS22, RNA in situ) PMID:34321999; (TS28, RNA in situ) PMID:16602821
- Trim28: (TS28, RNA in situ) PMID:16602821
- Grhl1: (TS28, RNA in situ) PMID:16602821
- Lrrtm1: (TS28, RNA in situ) PMID:16602821
- Pgrmc1: (TS22, RNA in situ) PMID:14681479
- Dusp9: (TS22, RNA in situ) PMID:14681479
- Acaa2: (TS22, RNA in situ) PMID:14681479
- Akr1d1: (TS22, RNA in situ) PMID:14681479
- Pla2g7: (TS22, RNA in situ) PMID:14681479
- Ccr8: (TS28, RNA in situ) PMID:16602821
- Tmed4: (TS28, RNA in situ) PMID:16602821
- Ntrk2: (TS28, RNA in situ) PMID:16602821
- Cryab: (TS28, RNA in situ) PMID:16602821
- Zmynd15: (TS28, RNA in situ) PMID:16602821
- Limd2: (TS28, RNA in situ) PMID:16602821
- Cx3cr1: (TS20, knock-in reporter) PMID:27135602; (TS21, knock-in reporter) PMID:27135602; 3 more
- Hdac6: (TS28, RNA in situ) PMID:16602821
- Drd2: (TS28, RNA in situ) PMID:16602821
- Sema6d: (TS28, RNA in situ) PMID:16602821
- Svop: (TS22, RNA in situ) PMID:14681479
- Olfm1: (TS28, RNA in situ) PMID:16602821
- Apc: (TS28, RNA in situ) PMID:16602821
- Limch1: (TS28, RNA in situ) PMID:16602821
- Kif1b: (TS28, RNA in situ) PMID:16602821
- Atp6v0a1: (TS22, RNA in situ) PMID:14681479
- Pgam2: (TS22, RNA in situ) PMID:14681479
- Hdac3: (TS28, RNA in situ) PMID:16602821
- Baalc: (TS28, RNA in situ) PMID:16602821
- Cln8 (CLN8 transmembrane ER and ERGIC protein): (TS28, RNA in situ) PMID:16602821
- Hprt1: (TS28, RNA in situ) PMID:16602821
- Foxk1 (forkhead box K1): (TS28, RNA in situ) PMID:16602821
- Scrt1: (TS28, RNA in situ) PMID:16602821
- Serpinh1: (TS28, RNA in situ) PMID:16602821; (TS22, RNA in situ) PMID:34321999
- Gabrg1: (TS28, RNA in situ) PMID:16602821
- Sulf1 (sulfatase 1): (TS28, RNA in situ) PMID:16602821
- Ppih: (TS28, RNA in situ) PMID:16602821
- Gcm2: (TS28, RNA in situ) PMID:16602821
- Bax: (TS28, RNA in situ) PMID:16602821
- Fgf18: (TS22, RNA in situ) PMID:14681479
- Pyroxd1: (TS28, RNA in situ) PMID:16602821
- Phip: (TS28, RNA in situ) PMID:16602821
- Eya1: (TS22, RNA in situ) PMID:34321999
- Cpe: (TS28, RNA in situ) PMID:16602821; (TS22, RNA in situ) PMID:14681479
- Dap3: (TS28, RNA in situ) PMID:16602821
- Stx3: (TS28, RNA in situ) PMID:16602821
- Slc22a8 (solute carrier family 22 (organic anion transporter), member 8): (TS22, RNA in situ) PMID:14681479
- Mtmr2: (TS28, knock-in reporter)
- Ano1: (TS22, RNA in situ) PMID:14681479
- Slc40a1: (TS28, knock-in reporter)
- Rrp8: (TS28, RNA in situ) PMID:16602821
- Zfand5: (TS22, RNA in situ) PMID:14681479
- Gabra1: (TS28, RNA in situ) PMID:16602821
- Tnfsf10: (TS28, RNA in situ) PMID:16602821
- Cyp27a1: (TS28, RNA in situ) PMID:16602821
- Trpv5: (TS28, RNA in situ) PMID:16602821
- Rpp14: (TS22, RNA in situ) PMID:14681479
- Acad9 (acyl-Coenzyme A dehydrogenase family, member 9): (TS22, RNA in situ) PMID:14681479
- Nuf2: (TS22, RNA in situ) PMID:14681479
- Snap25: (TS28, RNA in situ) PMID:16602821
- Prdx4: (TS22, RNA in situ) PMID:34321999
- Celf2: (TS28, RNA in situ) PMID:16602821
- Ceacam1: (TS23, RNA in situ) PMID:2133556; (TS27, RNA in situ) PMID:2133556; 3 more
- Slc35h1 (solute carrier family 35 member H1): (TS28, RNA in situ) PMID:16602821
- Foxa1: (TS22, RNA in situ) PMID:14681479; (TS28, RNA in situ) PMID:16602821
- Pex14: (TS22, RNA in situ) PMID:14681479
- Prpf40a: (TS22, RNA in situ) PMID:14681479; (TS28, RNA in situ) PMID:16602821
- Pgam1: (TS22, RNA in situ) PMID:14681479
- Ccn3: (TS28, RNA in situ) PMID:16602821; (TS22, RNA in situ) PMID:14681479
- Nkain4: (TS28, RNA in situ) PMID:16602821; (TS22, RNA in situ) PMID:14681479
- Dlg3: (TS28, RNA in situ) PMID:16602821
- Septin4: (TS28, RNA in situ) PMID:16602821
- Adnp: (TS28, RNA in situ) PMID:16602821
- Avpr2 (arginine vasopressin receptor 2): (TS28, RNA in situ) PMID:16602821
- Fbxw2: (TS28, RNA in situ) PMID:16602821
- Fam234b: (TS28, RNA in situ) PMID:16602821
- Trpv6: (TS28, RNA in situ) PMID:16602821
- Ap2m1: (TS22, RNA in situ) PMID:14681479
- Nfil3: (TS28, RNA in situ) PMID:16602821
- Plpp1: (TS22, RNA in situ) PMID:14681479
- Dut: (TS28, RNA in situ) PMID:16602821
- Abcc4: (TS22, RNA in situ) PMID:14681479
- Tgm2: (TS22, RNA in situ) PMID:14681479
- Lrig3: (TS28, RNA in situ) PMID:16602821
- Me1: (TS22, RNA in situ) PMID:14681479
- F2rl1: (TS28, RNA in situ) PMID:16602821
- Pou5f1 (POU domain, class 5, transcription factor 1): (TS28, RNA in situ) PMID:16602821
- Itga4: (TS22, RNA in situ) PMID:14681479; (TS22, RNA in situ) PMID:34321999
- Slc22a17: (TS22, RNA in situ) PMID:14681479; (TS28, RNA in situ) PMID:16602821
- Slc6a8: (TS22, RNA in situ) PMID:14681479
- Dkk4: (TS22, RNA in situ) PMID:14681479
- Foxc2: (TS20, RNA in situ) PMID:14512019; (TS22, RNA in situ) PMID:14681479; 2 more
- Atp9a (ATPase, class II, type 9A): (TS28, RNA in situ) PMID:16602821
- Pcx: (TS22, RNA in situ) PMID:14681479
- Gpr37: (TS28, RNA in situ) PMID:16602821
- Kif17: (TS28, RNA in situ) PMID:16602821
- Rbm39: (TS28, RNA in situ) PMID:16602821
- Galk1: (TS22, RNA in situ) PMID:14681479
- Cdkn1c: (TS28, RNA in situ) PMID:16602821; (TS22, RNA in situ) PMID:34321999; 2 more
- Slc41a1: (TS22, RNA in situ) PMID:14681479
- Cdon: (TS28, RNA in situ) PMID:16602821
- Cfdp1: (TS28, RNA in situ) PMID:16602821
- Bcas2: (TS28, RNA in situ) PMID:16602821
- Cdca7: (TS22, RNA in situ) PMID:14681479
- Dok4: (TS28, RNA in situ) PMID:16602821
- Erc2: (TS28, RNA in situ) PMID:16602821
- Slc1a6: (TS28, RNA in situ) PMID:16602821
- Brd7: (TS28, RNA in situ) PMID:16602821
- Sppl3 (signal peptide peptidase 3): (TS28, RNA in situ) PMID:16602821
- Dgkb: (TS28, RNA in situ) PMID:16602821
- Bub1b: (TS22, RNA in situ) PMID:14681479
- Bicc1: (TS28, RNA in situ) PMID:16602821
- Gucy1a1: (TS22, RNA in situ) PMID:14681479
- Sirt6: (TS28, RNA in situ) PMID:16602821
- Dedd: (TS28, RNA in situ) PMID:16602821
- Chrm4: (TS22, RNA in situ) PMID:14681479; (TS28, RNA in situ) PMID:16602821
- Casp3: (TS28, RNA in situ) PMID:16602821
- Fzd4: (TS22, RNA in situ) PMID:14681479; (TS22, RNA in situ) PMID:34321999
- Gtf3c2: (TS22, RNA in situ) PMID:14681479
- P4hb: (TS22, RNA in situ) PMID:14681479
- Gdi2: (TS22, RNA in situ) PMID:14681479
- Ror1: (TS22, RNA in situ) PMID:34321999
- Slc26a7: (TS22, RNA in situ) PMID:14681479
- Pfn1: (TS22, RNA in situ) PMID:34321999
- Adra2b: (TS28, RNA in situ) PMID:16602821
- Bpifa2: (TS28, RNA in situ) PMID:16602821
- Acly: (TS22, RNA in situ) PMID:14681479
- Pcyt1b: (TS28, RNA in situ) PMID:16602821
- Egr1: (TS28, RNA in situ) PMID:16602821; (TS22, RNA in situ) PMID:34321999
- Eomes: (TS28, RNA in situ) PMID:16602821
- Pfkl: (TS22, RNA in situ) PMID:14681479
- Prkn: (TS28, RNA in situ) PMID:16602821
- Plxna1: (TS28, RNA in situ) PMID:16602821
- Hbb-bs: (TS28, RNA in situ) PMID:16602821
- Cdh19: (TS22, RNA in situ) PMID:14681479
- Timp3 (tissue inhibitor of metalloproteinase 3): (TS28, RNA in situ) PMID:15226823; (TS22, RNA in situ) PMID:34321999
- Igdcc3: (TS28, RNA in situ) PMID:16602821
- Tgtp1: (TS22, RNA in situ) PMID:14681479
- Man1a2: (TS22, RNA in situ) PMID:14681479; (TS28, RNA in situ) PMID:16602821
- Grtp1: (TS28, RNA in situ) PMID:16602821
- Neto2: (TS28, RNA in situ) PMID:16602821
- Sorbs1: (TS28, RNA in situ) PMID:16602821
- Rnf130: (TS28, RNA in situ) PMID:16602821
- Fkbp10: (TS22, RNA in situ) PMID:34321999
- Ddx5: (TS22, RNA in situ) PMID:14681479
- Dppa1 (developmental pluripotency associated 1): (TS28, RNA in situ) PMID:16602821
- Oat: (TS22, RNA in situ) PMID:14681479
- Syt2: (TS22, RNA in situ) PMID:14681479
- Dok1: (TS28, RNA in situ) PMID:16602821
- Fgf9: (TS22, RNA in situ) PMID:14681479
- Gch1: (TS22, RNA in situ) PMID:14681479
- Flt3: (TS28, RNA in situ) PMID:16602821
- Tgfbr2: (TS23, RNA in situ) PMID:8541216; (TS21, RNA in situ) PMID:8541216; 1 more
- Cmbl: (TS22, RNA in situ) PMID:14681479
- Agpat2: (TS22, RNA in situ) PMID:14681479
- Pemt: (TS28, RNA in situ) PMID:16602821
- Btg4: (TS28, RNA in situ) PMID:16602821
- Septin7: (TS22, RNA in situ) PMID:14681479
- Cacng6: (TS28, RNA in situ) PMID:16602821
- Smo: (TS28, RNA in situ) PMID:16602821
- Omp: (TS28, RNA in situ) PMID:16602821
- Trim44: (TS28, RNA in situ) PMID:16602821
- Bcl10: (TS28, RNA in situ) PMID:16602821
- Prmt3 (protein arginine N-methyltransferase 3): (TS28, RNA in situ) PMID:16602821
- Slc6a4 (solute carrier family 6 (neurotransmitter transporter, serotonin), member 4): (TS28, RNA in situ) PMID:16602821
- Rora: (TS28, RNA in situ) PMID:16602821
- Macf1: (TS28, RNA in situ) PMID:16602821
- Syn2 (synapsin II): (TS28, RNA in situ) PMID:16602821
- Nts: (TS28, RNA in situ) PMID:16602821
- Dlx6: (TS28, RNA in situ) PMID:16602821
- Otx2: (TS28, RNA in situ) PMID:16602821; (TS20, RNA in situ) PMID:8101484
- Cntfr: (TS28, RNA in situ) PMID:16602821
- Mylip: (TS22, RNA in situ) PMID:14681479; (TS22, RNA in situ) PMID:34321999
- Fmo3: (TS28, RNA in situ) PMID:16602821
- Hacl1: (TS28, RNA in situ) PMID:16602821
- Trib3: (TS28, RNA in situ) PMID:16602821
- Anp32a: (TS22, RNA in situ) PMID:14681479
- Nf2: (TS22, RNA in situ) PMID:14681479
- Etv6: (TS28, RNA in situ) PMID:16602821; (TS22, RNA in situ) PMID:14681479
- Spi1: (TS22, RNA in situ) PMID:14681479
- Rps6ka1: (TS28, RNA in situ) PMID:16602821
- Col6a1: (TS27, immunohistochemistry) PMID:8853993; (TS28, immunohistochemistry) PMID:8853993; 3 more
- Pcyt1a: (TS28, RNA in situ) PMID:16602821
- Lrp5: (TS22, RNA in situ) PMID:14681479
- Tac2: (TS28, RNA in situ) PMID:16602821
- Fgf7: (TS22, RNA in situ) PMID:14681479
- Syne2: (TS22, RNA in situ) PMID:14681479
- Pitx3: (TS22, RNA in situ) PMID:14681479
- Cspg5: (TS28, RNA in situ) PMID:16602821
- Mycn: (TS28, RNA in situ) PMID:16602821
- Mapk6: (TS22, RNA in situ) PMID:14681479
- Gnas: (TS28, RNA in situ) PMID:16602821
- Vat1l: (TS28, RNA in situ) PMID:16602821
- Gnaq (guanine nucleotide binding protein, alpha q polypeptide): (TS28, RNA in situ) PMID:16602821
- Epha1: (TS28, RNA in situ) PMID:16602821
- Dll1: (TS28, RNA in situ) PMID:16602821
- Camta1: (TS28, RNA in situ) PMID:16602821
- Fth1: (TS22, RNA in situ) PMID:14681479; (TS28, RNA in situ) PMID:16602821
- Nova1: (TS28, RNA in situ) PMID:16602821
- Babam2 (BRISC and BRCA1 A complex member 2): (TS28, RNA in situ) PMID:16602821
- Wnk1: (TS28, RNA in situ) PMID:16602821; (TS22, RNA in situ) PMID:34321999; 1 more
- Cth: (TS22, RNA in situ) PMID:14681479
- Cldn11: (TS22, RNA in situ) PMID:34321999
- Cab39l: (TS28, RNA in situ) PMID:16602821
- Dab2: (TS28, RNA in situ) PMID:16602821; (TS22, RNA in situ) PMID:34321999
- Ca10: (TS22, RNA in situ) PMID:14681479
- Cntf (ciliary neurotrophic factor): (TS27, RT-PCR) PMID:29029363; (TS25, RT-PCR) PMID:29029363; 1 more
- Ppox: (TS22, RNA in situ) PMID:14681479
- Nkain3: (TS28, RNA in situ) PMID:16602821
- Cav1: (TS23, immunohistochemistry) PMID:11748292
- Hgf: (TS28, RNA in situ) PMID:16602821
- Ywhae: (TS22, RNA in situ) PMID:14681479
- Jun: (TS22, RNA in situ) PMID:14681479
- Calm1: (TS28, RNA in situ) PMID:16602821; (TS22, RNA in situ) PMID:14681479
- Pttg1: (TS28, RNA in situ) PMID:16602821
- Or2y7: (TS28, RNA in situ) PMID:16602821
- Kctd13: (TS28, RNA in situ) PMID:16602821
- Atxn10: (TS28, RNA in situ) PMID:16602821
- Sema4a: (TS28, RNA in situ) PMID:16602821
- Fbxo38: (TS28, RNA in situ) PMID:16602821
- Gsk3a: (TS28, RNA in situ) PMID:16602821
- Wnt3a: (TS28, RNA in situ) PMID:16602821
- Htr1f: (TS28, RNA in situ) PMID:16602821
- Notch4: (TS28, RNA in situ) PMID:16602821
- Cux1: (TS28, RNA in situ) PMID:16602821; (TS21, immunohistochemistry) PMID:15452856
- Lepr: (TS22, RNA in situ) PMID:34321999; (TS28, RNA in situ) PMID:16602821
- Ppm1n: (TS28, RNA in situ) PMID:16602821
- Dnal4: (TS28, RNA in situ) PMID:16602821
- Gbp2: (TS22, RNA in situ) PMID:14681479
- Cpsf4l: (TS28, RNA in situ) PMID:16602821
- Blk: (TS28, RNA in situ) PMID:16602821
- Epha4: (TS28, RNA in situ) PMID:16602821
- Hmgn1: (TS22, RNA in situ) PMID:14681479
- Fas: (TS20, immunohistochemistry) PMID:16652108
- Xpo1: (TS22, RNA in situ) PMID:14681479
- Comt: (TS28, RNA in situ) PMID:16602821; (TS22, RNA in situ) PMID:14681479
- Scd2: (TS22, RNA in situ) PMID:14681479
- Btg1: (TS28, RNA in situ) PMID:16602821
- Cables1: (TS28, RNA in situ) PMID:16602821
- Grid1: (TS28, RNA in situ) PMID:16602821
- Washc3: (TS28, RNA in situ) PMID:16602821
- Slc32a1: (TS28, RNA in situ) PMID:16602821; (TS22, RNA in situ) PMID:14681479
- Atr: (TS28, RNA in situ) PMID:16602821
- Ppp2r1a: (TS22, RNA in situ) PMID:14681479
- Krt18: (TS28, RNA in situ) PMID:16602821
- Pisd: (TS28, RNA in situ) PMID:16602821
- Fgfr3: (TS28, RNA in situ) PMID:16602821
- Sirt1: (TS28, RNA in situ) PMID:16602821
- Csn3: (TS28, RNA in situ) PMID:16602821
- Lama2: (TS22, RT-PCR) PMID:23472759
- Actc1: (TS22, RNA in situ) PMID:14681479
- Fgf11: (TS28, RNA in situ) PMID:16602821
- Ppp2r5c: (TS28, RNA in situ) PMID:16602821
- Fgfbp1: (TS22, RNA in situ) PMID:34321999
- Rims4: (TS28, RNA in situ) PMID:16602821
- Fn1: (TS22, RNA in situ) PMID:34321999
- Thrsp (thyroid hormone responsive): (TS28, RNA in situ) PMID:16602821
- Neurog1 (neurogenin 1): (TS22, RNA in situ) PMID:17953485
- Flt1: (TS28, RNA in situ) PMID:16602821
- Slc36a2: (TS22, RNA in situ) PMID:14681479
- Fmod: (TS28, RNA in situ) PMID:16602821
- Cyp1b1: (TS22, RNA in situ) PMID:34321999; (TS22, RNA in situ) PMID:14681479
- Gstm2: (TS28, RNA in situ) PMID:16602821
- Slc45a4: (TS28, RNA in situ) PMID:16602821
- Plxdc2: (TS22, RNA in situ) PMID:34321999
- Skil: (TS28, RNA in situ) PMID:16602821
- Gbx2: (TS22, RNA in situ) PMID:14681479
- Sema3a: (TS28, RNA in situ) PMID:16602821
- F3: (TS22, immunohistochemistry) PMID:8686734; (TS21, immunohistochemistry) PMID:8686734
- Chrna6: (TS28, RNA in situ) PMID:16602821
- Leng8: (TS28, RNA in situ) PMID:16602821
- Npr3: (TS28, RNA in situ) PMID:16602821
- Cdo1: (TS22, RNA in situ) PMID:14681479
- Luc7l3: (TS28, RNA in situ) PMID:16602821
- Gja4 (gap junction protein, alpha 4): (TS28, RNA in situ) PMID:16602821
- Hhex: (TS28, RNA in situ) PMID:16602821
- Tspyl2 (TSPY-like 2): (TS28, RNA in situ) PMID:16602821
- Mrc1: (TS20, immunohistochemistry) PMID:40934928
- Caml: (TS28, RNA in situ) PMID:16602821
- Anpep: (TS22, RNA in situ) PMID:34321999; (TS22, RNA in situ) PMID:14681479
- Slc29a1: (TS28, RNA in situ) PMID:16602821
- Cd81: (TS22, RNA in situ) PMID:34321999; (TS22, RNA in situ) PMID:14681479
- Cmtm5: (TS28, RNA in situ) PMID:16602821
- Cd247 (CD247 antigen): (TS28, RNA in situ) PMID:16602821
- Add3: (TS22, RNA in situ) PMID:34321999
- Lrrk2: (TS20, RNA in situ) PMID:23675505
- Nos1 (nitric oxide synthase 1, neuronal): (TS28, RNA in situ) PMID:16602821; (TS22, RNA in situ) PMID:14681479
- Hap1: (TS22, RNA in situ) PMID:14681479
- Gsk3b: (TS28, RNA in situ) PMID:16602821; (TS28, knock-in reporter)
- Pcp2: (TS28, RNA in situ) PMID:16602821
- Tgfb1: (TS23, immunohistochemistry) PMID:3320058
- Aff2: (TS28, RNA in situ) PMID:16602821
- Dnm2: (TS28, RNA in situ) PMID:16602821
- Sncg: (TS28, RNA in situ) PMID:16602821
- Prkar1b: (TS28, RNA in situ) PMID:16602821; (TS22, RNA in situ) PMID:14681479
- Cbx5: (TS22, RNA in situ) PMID:14681479; (TS28, RNA in situ) PMID:16602821
- Acvr2b: (TS28, RNA in situ) PMID:16602821
- Tcf7l1: (TS22, RNA in situ) PMID:14681479
- Epb41: (TS28, RNA in situ) PMID:16602821
- Ptf1a: (TS28, RNA in situ) PMID:16602821
- Chst15 (carbohydrate sulfotransferase 15): (TS22, RNA in situ) PMID:14681479
- Sod1: (TS22, RNA in situ) PMID:14681479; (TS28, RNA in situ) PMID:16602821
- Usp27x: (TS28, RNA in situ) PMID:16602821
- Krtap3-3: (TS28, RNA in situ) PMID:16602821
- Slc7a8: (TS22, RNA in situ) PMID:14681479
- Nsfl1c: (TS28, RNA in situ) PMID:16602821
- Msn: (TS22, RNA in situ) PMID:34321999
- Zic1 (zinc finger protein of the cerebellum 1): (TS28, RNA in situ) PMID:16602821; (TS22, RNA in situ) PMID:34321999
- Eno3: (TS22, RNA in situ) PMID:14681479
- Slc38a10: (TS22, RNA in situ) PMID:14681479
- Agps (alkylglycerone phosphate synthase): (TS22, RNA in situ) PMID:14681479
- Fgfr4: (TS28, RNA in situ) PMID:16602821
- Ncoa2: (TS28, RNA in situ) PMID:16602821
- Plp2 (proteolipid protein 2): (TS28, RNA in situ) PMID:16602821
- Htr2b: (TS28, RNA in situ) PMID:16602821
- Cck: (TS22, RNA in situ) PMID:17953485; (TS22, RNA in situ) PMID:14681479; 1 more
- Rars1: (TS22, RNA in situ) PMID:14681479
- Gata1: (TS22, RNA in situ) PMID:14681479
- Wls: (TS22, RNA in situ) PMID:34321999
- Jmjd6: (TS28, RNA in situ) PMID:16602821
- Kif5a: (TS28, RNA in situ) PMID:16602821
- Bgn: (TS22, RNA in situ) PMID:34321999
- Negr1 (neuronal growth regulator 1): (TS22, RNA in situ) PMID:14681479
- Col1a2: (TS20, RNA in situ) PMID:8785585; (TS22, RNA in situ) PMID:34321999
- Erh: (TS22, RNA in situ) PMID:14681479
- Arl6ip1: (TS28, RNA in situ) PMID:16602821
- Lrp12: (TS28, RNA in situ) PMID:16602821
- Slco1c1: (TS28, RNA in situ) PMID:16602821
- Epha3: (TS28, RNA in situ) PMID:16602821
- Ca15: (TS22, RNA in situ) PMID:14681479
- Cbln2: (TS28, RNA in situ) PMID:16602821
- Eef1a2: (TS28, RNA in situ) PMID:16602821
- Ubn2 (ubinuclein 2): (TS28, RNA in situ) PMID:16602821
- En1: (TS28, RNA in situ) PMID:16602821
- Adgrl1 (adhesion G protein-coupled receptor L1): (TS28, RNA in situ) PMID:16602821
- Hes5: (TS28, RNA in situ) PMID:16602821
- Bbs2: (TS28, RNA in situ) PMID:16602821
- Acad11: (TS28, RNA in situ) PMID:16602821
- Tm4sf20: (TS28, RNA in situ) PMID:16602821
- Slc1a4: (TS22, RNA in situ) PMID:34321999
- Epb41l2: (TS28, RNA in situ) PMID:16602821
- Klf10: (TS28, RNA in situ) PMID:16602821
- Tex15: (TS22, RNA in situ) PMID:34321999
- Cadps: (TS28, RNA in situ) PMID:16602821
- Acss1: (TS22, RNA in situ) PMID:14681479
- Ephb6: (TS28, RNA in situ) PMID:16602821; (TS22, RNA in situ) PMID:14681479
- Dlg1: (TS28, RNA in situ) PMID:16602821
- Cdk6: (TS28, RNA in situ) PMID:16602821
- Thnsl1: (TS28, RNA in situ) PMID:16602821
- Parvb: (TS22, RNA in situ) PMID:14681479
- Doc2g: (TS28, RNA in situ) PMID:16602821
- Mef2c: (TS28, RNA in situ) PMID:16602821; (TS22, RNA in situ) PMID:14681479
- Nbl1 (NBL1, DAN family BMP antagonist): (TS22, RNA in situ) PMID:34321999
- Entpd3 (ectonucleoside triphosphate diphosphohydrolase 3): (TS22, RNA in situ) PMID:14681479
- Colgalt2: (TS28, RNA in situ) PMID:16602821
- Neo1: (TS22, RNA in situ) PMID:14681479
- Hddc3: (TS28, RNA in situ) PMID:16602821
- Bptf: (TS28, RNA in situ) PMID:16602821
- Twist1: (TS28, RNA in situ) PMID:16602821
- Fgfr1 (fibroblast growth factor receptor 1): (TS28, RNA in situ) PMID:16602821; (TS22, RNA in situ) PMID:14681479
- Tlr2: (TS28, RNA in situ) PMID:16602821; (TS22, RNA in situ) PMID:34321999
- Lypd6 (LY6/PLAUR domain containing 6): (TS28, RNA in situ) PMID:16602821
- Efna3: (TS28, RNA in situ) PMID:16602821
- Slit2: (TS22, RNA in situ) PMID:14681479
- Celsr2: (TS28, knock-in reporter)
- Zfp521: (TS28, RNA in situ) PMID:16602821
- Mertk: (TS28, RNA in situ) PMID:16602821
- Aadac: (TS22, RNA in situ) PMID:14681479
- Sbk1: (TS22, RNA in situ) PMID:14681479
- Sdhb: (TS22, RNA in situ) PMID:14681479
- Adra2c (adrenergic receptor, alpha 2c): (TS28, RNA in situ) PMID:16602821
- G3bp1: (TS22, RNA in situ) PMID:14681479
- Map3k2: (TS22, RNA in situ) PMID:14681479; (TS28, RNA in situ) PMID:16602821
- Fbxl5: (TS28, RNA in situ) PMID:16602821
- Drosha: (TS28, RNA in situ) PMID:16602821
- Gfap (glial fibrillary acidic protein): (TS28, RNA in situ) PMID:16602821
- Resp18: (TS28, RNA in situ) PMID:16602821
- Dtnbp1: (TS28, RNA in situ) PMID:16602821
- Tgtp2: (TS22, RNA in situ) PMID:14681479
- Efnb1 (ephrin B1): (TS28, RNA in situ) PMID:16602821
- Elmo1: (TS28, RNA in situ) PMID:16602821
- Mtor: (TS28, RNA in situ) PMID:16602821
- Cerk: (TS22, RNA in situ) PMID:14681479
- Cbx1: (TS22, RNA in situ) PMID:14681479
- Kiz: (TS28, RNA in situ) PMID:16602821
- Dvl2: (TS28, RNA in situ) PMID:16602821
- Pdpn: (TS28, RNA in situ) PMID:16602821; (TS22, RNA in situ) PMID:34321999
- Kctd18: (TS28, RNA in situ) PMID:16602821
- Chl1: (TS28, RNA in situ) PMID:16602821
- Gpr19: (TS28, knock-in reporter)
- Tcf7: (TS22, RNA in situ) PMID:14681479
- Khk: (TS28, RNA in situ) PMID:16602821
- Pde7a: (TS22, RNA in situ) PMID:14681479
- Ntrk1: (TS28, RNA in situ) PMID:16602821
- Mthfd2: (TS22, RNA in situ) PMID:14681479
- Dgat2: (TS22, RNA in situ) PMID:14681479
- Cxcl15 (C-X-C motif chemokine ligand 15): (TS28, RNA in situ) PMID:16602821
- Atp5if1: (TS28, RNA in situ) PMID:16602821
- Klk1b4: (TS28, RNA in situ) PMID:16602821
- Serpinf1 (serine (or cysteine) peptidase inhibitor, clade F, member 1): (TS22, RNA in situ) PMID:14681479; (TS22, RNA in situ) PMID:34321999; 1 more
- Ctsl: (TS28, RNA in situ) PMID:16602821
- Optn (optineurin): (TS22, RNA in situ) PMID:17953485; (TS22, RNA in situ) PMID:14681479
- Emp3: (TS22, RNA in situ) PMID:34321999
- Zfp385a: (TS28, RNA in situ) PMID:16602821
- Grin2c: (TS28, RNA in situ) PMID:16602821
- Setdb1: (TS28, RNA in situ) PMID:16602821
- Tle1: (TS22, RNA in situ) PMID:14681479
- Gjb2: (TS22, RNA in situ) PMID:14681479; (TS22, RNA in situ) PMID:34321999
- Cxcr6 (C-X-C motif chemokine receptor 6): (TS28, RNA in situ) PMID:16602821
- Manf: (TS28, RNA in situ) PMID:16602821
- Glrb: (TS22, RNA in situ) PMID:14681479
- Spdef: (TS22, RNA in situ) PMID:14681479
- Sf1: (TS28, RNA in situ) PMID:16602821
- Man2a1: (TS22, RNA in situ) PMID:34321999
- Cdh15: (TS28, RNA in situ) PMID:16602821
- Nek7: (TS22, RNA in situ) PMID:14681479
- Rdh10: (TS22, RT-PCR) PMID:29029363; (TS25, RT-PCR) PMID:29029363; 3 more
- Klk8: (TS28, RNA in situ) PMID:16602821
- Cdh10: (TS22, RNA in situ) PMID:14681479
- Pla2r1: (TS28, RNA in situ) PMID:16602821
- Itm2a (integral membrane protein 2A): (TS22, RNA in situ) PMID:34321999
- Ngfr: (TS22, RNA in situ) PMID:14681479; (TS22, RNA in situ) PMID:34321999; 1 more
- Pcsk1n: (TS22, RNA in situ) PMID:14681479
- Tgfb1i1: (TS22, RNA in situ) PMID:34321999
- Bbs4: (TS28, RNA in situ) PMID:16602821
- Nr3c1: (TS28, RNA in situ) PMID:16602821
- Lrp10 (low-density lipoprotein receptor-related protein 10): (TS28, RNA in situ) PMID:16602821
- Csnk1g1: (TS28, RNA in situ) PMID:16602821
- Fzd6: (TS22, RNA in situ) PMID:34321999; (TS22, RNA in situ) PMID:14681479
- Ccr9: (TS28, RNA in situ) PMID:16602821
- Nfe2l2: (TS22, RNA in situ) PMID:14681479; (TS22, RNA in situ) PMID:34321999
- Spata2: (TS28, RNA in situ) PMID:16602821
- E2f4: (TS22, RNA in situ) PMID:14681479; (TS28, RNA in situ) PMID:16602821
- Col3a1: (TS22, RNA in situ) PMID:34321999; (TS20, RNA in situ) PMID:8785585; 1 more
- Epha7 (Eph receptor A7): (TS21, RNA in situ) PMID:8541219; (TS22, RNA in situ) PMID:14681479; 3 more
- Apobec3: (TS22, RNA in situ) PMID:14681479
- Dlst: (TS22, RNA in situ) PMID:14681479
- Numb: (TS28, RNA in situ) PMID:16602821
- Dld: (TS22, RNA in situ) PMID:14681479
- Nkx2-1: (TS22, RNA in situ) PMID:14681479; (TS28, RNA in situ) PMID:16602821
- Fyn: (TS22, RNA in situ) PMID:14681479
- Gapdh: (TS22, RNA in situ) PMID:14681479
- Dip2b (disco interacting protein 2 homolog B): (TS28, RNA in situ) PMID:16602821
- Loxl1: (TS22, RNA in situ) PMID:34321999
- Clu: (TS28, RNA in situ) PMID:16602821
- Bmi1: (TS28, RNA in situ) PMID:16602821
- Adcy4: (TS22, RNA in situ) PMID:14681479
- Gldc: (TS28, RNA in situ) PMID:16602821
- Pacsin3 (protein kinase C and casein kinase substrate in neurons 3): (TS28, RNA in situ) PMID:16602821
- Tnc: (TS28, RNA in situ) PMID:16602821
- Mme: (TS22, RNA in situ) PMID:34321999
- Caprin1: (TS28, RNA in situ) PMID:16602821
- Ccl17: (TS28, RNA in situ) PMID:16602821
- Lig1: (TS22, RNA in situ) PMID:14681479
- Mmp2: (TS22, RNA in situ) PMID:34321999
- Cp: (TS28, RNA in situ) PMID:16602821
- Enpp2: (TS22, RNA in situ) PMID:34321999; (TS22, RNA in situ) PMID:14681479; 1 more
- Nhs: (TS27, immunohistochemistry) PMID:19447104
- Ackr4: (TS28, RNA in situ) PMID:16602821
- Chrm3 (cholinergic receptor, muscarinic 3, cardiac): (TS22, RNA in situ) PMID:14681479; (TS28, RNA in situ) PMID:16602821
- Camkk1: (TS28, RNA in situ) PMID:16602821
- Ppp1r16b: (TS28, RNA in situ) PMID:16602821
- Tm9sf4: (TS28, RNA in situ) PMID:16602821
- Enpp1: (TS28, RNA in situ) PMID:16602821; (TS22, RNA in situ) PMID:14681479; 1 more
- Ctsk (cathepsin K): (TS22, RNA in situ) PMID:34321999; (TS28, RNA in situ) PMID:16602821
- Zxdc: (TS28, RNA in situ) PMID:16602821
- Nrtn (neurturin): (TS22, RNA in situ) PMID:14681479; (TS28, RNA in situ) PMID:16602821
- Cnmd: (TS28, RNA in situ) PMID:16602821
- Shisa5: (TS22, RNA in situ) PMID:34321999
- Sufu (SUFU negative regulator of hedgehog signaling): (TS28, RNA in situ) PMID:16602821
- Abracl: (TS22, RNA in situ) PMID:14681479
- Rgs4: (TS28, knock-in reporter)
- Cln5 (ceroid-lipofuscinosis, neuronal 5): (TS28, RNA in situ) PMID:16602821
- Chodl: (TS22, RNA in situ) PMID:34321999
- Btbd8: (TS28, RNA in situ) PMID:16602821
- Gclm: (TS22, RNA in situ) PMID:14681479
- Arhgef7: (TS28, RNA in situ) PMID:16602821
- Alx4: (TS22, RNA in situ) PMID:14681479; (TS21, RNA in situ) PMID:14512019; 1 more
- Tpi1: (TS22, RNA in situ) PMID:14681479
- Zfp568: (TS28, RNA in situ) PMID:16602821
- Gas5: (TS22, RNA in situ) PMID:14681479
- Pde8b: (TS22, RNA in situ) PMID:14681479
- B3galt2: (TS28, knock-in reporter)
- Foxl1: (TS22, RNA in situ) PMID:14681479
- Hdac10: (TS28, RNA in situ) PMID:16602821
- Copg1: (TS22, RNA in situ) PMID:14681479
- Runx1t1 (RUNX1 translocation partner 1): (TS28, RNA in situ) PMID:16602821; (TS22, RNA in situ) PMID:14681479
- C130057M05Rik: (TS28, RNA in situ) PMID:16602821
- Kif18a: (TS28, RNA in situ) PMID:16602821
- Atg16l1: (TS28, RNA in situ) PMID:16602821
- Pabpn1 (poly(A) binding protein, nuclear 1): (TS28, RNA in situ) PMID:16602821
- Atp5f1b: (TS28, RNA in situ) PMID:16602821
- Foxm1: (TS22, RNA in situ) PMID:14681479; (TS28, RNA in situ) PMID:16602821
- Ccnt1 (cyclin T1): (TS28, RNA in situ) PMID:16602821
- Pik3r1: (TS28, RNA in situ) PMID:16602821
- Ndn: (TS22, RNA in situ) PMID:14681479
- Itga8: (TS22, RNA in situ) PMID:34321999
- S1pr3: (TS28, RNA in situ) PMID:16602821
- Crim1: (TS28, RNA in situ) PMID:16602821
- Dpysl2: (TS28, RNA in situ) PMID:16602821
- Mc3r: (TS28, RNA in situ) PMID:16602821
- Ntn4: (TS28, RNA in situ) PMID:16602821
- Irx1 (Iroquois homeobox 1): (TS22, RNA in situ) PMID:14681479
- Cnn2: (TS28, RNA in situ) PMID:16602821
- Npy1r: (TS22, RNA in situ) PMID:34321999
